Organism: Homo sapiens
Source: miEAA, GO Annotations indirect mature

microRNAs (11):
hsa-miR-668-3p hsa-miR-7155-5p hsa-miR-335-5p hsa-miR-6727-3p hsa-miR-193b-5p hsa-miR-6855-5p hsa-miR-6747-3p hsa-miR-1976 hsa-miR-4722-3p hsa-miR-3170 hsa-miR-483-3p

microRNA set: glutamate formimidoyltransferase activity (GO:0030409)
